Organism: Homo sapiens
Source: Harmonizome dataset TargetScan Predicted Nonconserved microRNA Targets
Set type: microRNA
Association: target gene-microRNA associations predicted using nonconserved miRNA seed sequences
Measurement: association by computational motif search

Genes (347):
JADE3, GASK1B, FAM9B, GNG10, VPS53, CLLU1, DLG3, HTN3, CDSN, CLCN4, NHLRC3, CD47, DNAJC25-GNG10, CBLN3, RPP25, ZNF761, PKD2, LAMB3, CCDC89, TRIM36, THAP9, AMELY, KDELR3, PRTFDC1, STATH,
CD1E, SP100, SMIM8, C12orf76, PAPPA2, KCNJ2, MRS2, NME5, CETN2, ITGBL1, CHMP2B, ERO1A, DKK2, VSIG10, GTSF1, RIMKLB, NFX1, LRRC75B, ZNF813, MTMR1, CRHBP, PLEKHA7, ZSCAN32, KLHL5, POU2AF3,
ECT2L, DNAH17, SAXO2, AKAP8, FNDC5, ZZEF1, ZNF468, CD1C, IL20RA, ABRA, TNFRSF1A, ZNF264, ZACN, PIK3CD, CDAN1, TMEM182, TEC, CHODL, PPIL2, DEK, SHISA7, TP53, PRELID1, H3-3B, AGFG1,
ADAMTSL5, SLC7A5, NAGS, SERPIND1, ADAMTS14, NUMB, MIR646HG, EEIG2, CYP2S1, ZNF418, ARHGEF33, SOCS5, SPATA18, MAP1LC3C, FBRSL1, SLC25A15, UAP1L1, SEPTIN6, BBS9, ZNF471, TMEM132E-DT, BCAP31, LRRC37A3, USP6NL, CCDC9B,
CDK17, CRNKL1, CDCP1, TTC22, DYNC1LI2, SEMA4D, POFUT1, RBP2, OPN4, TNFSF14, SERTM1, DNAJC19, OTOF, UNC5CL, KRTAP1-3, PAPOLB, LRRC19, AP2M1, SZT2, LRRC10, NFATC4, RRH, IRAK4, PFKM, TMEM14A,
ACVR1C, EGFLAM, TANGO2, PACRGL, ZNF239, NCAPH2, SUSD1, TMEM63C, LHFPL6, PAK2, IHO1, SASH1, ABCC6, DTL, GPR34, PCDHA2, PCDHA3, ARMC7, PCDHA5, PECAM1, PCDHA4, PCDHA7, PCDHA6, PCDHA8, PCDHA1,
PRDM8, PCDHA9, SLC26A9, CCDC22, PCDHAC1, RBBP8NL, PCDHA11, PCDHAC2, GPD1, PCDHA13, PCDHA10, PCDHA12, MMUT, PRH2, ITGAL, SIGLEC8, LPL, NODAL, LYSMD3, MANBAL, ACTR8, CYP3A43, VAT1, FERMT2, TMCO4,
NECAB1, F2RL3, PANX1, ATG12, DGAT1, SEC16A, FCGR3A, HYAL3, TPD52, ACER3, PDX1, HEY2, CENPF, ARL4D, FAAH2, DESI1, MYPN, RASSF10, SUOX, CTC1, TMPRSS11F, ARHGEF10, AAK1, ABCA13, OSBPL8,
CYB5R1, HEATR5A, CISD1, LDOC1, IFNAR2, ENPEP, SEMA4A, STXBP4, C22orf23, WWP2, GRIN2D, MAML2, HK2, FOXP3, TCF7, PIGP, MICA, TIMM50, PNPLA3, DENND6B, RNF213, SFTPA1, GLIPR1, ADD2, ADGRG3,
EIF4E, SMIM10, KRIT1, IP6K3, KATNBL1, TSLIG3A, DCAF6, CFAP44, P2RX1, TMEM9B, TTC39A, MACC1, VPS35, PAIP2, COLGALT1, SCARB2, WHAMM, MYL1, MYCT1, CMSS1, LINC01588, PCBD2, SPTLC3, LRP2BP, NFYA,
PPM1L, PKN2, SH2D1A, CANT1, NECTIN1, YTHDF3, YBX1, SERINC3, TMC1, TXNL4A, BRWD1, N4BP2L1, ARID5B, CHFR, YDJC, FBXL4, NRGN, HPS5, KRTAP2-3, GFRA1, LRRTM3, CALHM1, AADACL3, IFT70B, HDAC4,
FAM167A, CNOT7, TLCD5, AGT, RBMX, IVD, AGBL2, NOL10, ITGA9, TMEM43, ANKRD45, CA10, SLC16A14, ADARB2, ALDH3B2, MPC1L, PLRG1, RPL36A, OSBPL5, NUP50, TOR1A, RAB22A, RND3, CHST1, IFITM10,
SYNE4, LRRC46, MYBBP1A, SCARB1, CYFIP2, ACSL5, ANO1, FRMD4B, UNC93B1, PIMREG, LPCAT1, ZNF135, DCAF4, SLC16A6, UBTD2, ATP6V0D2, KIAA1549L, PPP1R37, C8orf44, SYCE3, PDHX, DRD5, ZNF592, MST1R, ITIH5,
TBC1D25, ZNF774, KIAA0319, OCRL, NR2E3, ZNF488, PTPRM, AFMID, LGI1, MYO19, DDX18, CLDN23, PRG4, AQP9, RAB37, LPXN, SCN5A, ZNF644, CEP55, NLN, DST, NKX2-8

Gene list: hsa-miR-636
microRNA 636. microRNAs (miRNAs) are short (20-24 nt) non-coding RNAs that are involved in post-transcriptional regulation of gene expression in multicellular organisms by affecting both the stability and translation of mRNAs. miRNAs are transcribed by RNA polymerase II as part of capped and polyadenylated primary transcripts (pri-miRNAs) that can be either protein-coding or non-coding. The primary transcript is cleaved by the Drosha ribonuclease III enzyme to produce an approximately 70-nt stem-loop precursor miRNA (pre-miRNA), which is further cleaved by the cytoplasmic Dicer ribonuclease to generate the mature miRNA and antisense miRNA star (miRNA*) products. The mature miRNA is incorporated into a RNA-induced silencing complex (RISC), which recognizes target mRNAs through imperfect base pairing with the miRNA and most commonly results in translational inhibition or destabilization of the target mRNA. The RefSeq represents the predicted microRNA stem-loop. [provided by RefSeq, Sep 2009] (NCBI Entrez Gene Database, 693221)
Link: http://www.targetscan.org/cgi-bin/targetscan/vert_70/targetscan.cgi?mirg=hsa-miR-636
